Organism: Rattus norvegicus
Source: miEAA, GO Annotations indirect mature

microRNAs (2):
- rno-miR-7a-5p
- rno-miR-7b

microRNA set: voluntary musculoskeletal movement (GO:0050882)
